# Rorc

Organism: Mus musculus
Source: miEAA, TransmiR Transcription factors precursor

microRNAs (30):
mmu-mir-101c, mmu-mir-12198, mmu-mir-12202, mmu-mir-129-1, mmu-mir-132, mmu-mir-1951, mmu-mir-1956, mmu-mir-212, mmu-mir-3084-1, mmu-mir-339, mmu-mir-3473e, mmu-mir-423, mmu-mir-5112, mmu-mir-6236, mmu-mir-6371, mmu-mir-6907, mmu-mir-6920, mmu-mir-6955, mmu-mir-6966, mmu-mir-6967-2, mmu-mir-6984, mmu-mir-6992, mmu-mir-702, mmu-mir-7024, mmu-mir-7052,
mmu-mir-7060, mmu-mir-709, mmu-mir-7119, mmu-mir-7658, mmu-mir-7674
